# ZNF644 (zinc finger protein 644)

Organism: Homo sapiens
Source: ChEA3 tissue library, breast
Content: genes co-expressed with the factor in samples of this tissue

Co-expressed genes (300):
SMCHD1 RLF RIF1 PHF3 SMC5 RLIM JMJD1C RANBP2 MIB1 CHD1 PKN2 MAP3K2 ZZZ3 C21orf91 TRAPPC8 ARHGAP5 RASA2 LTN1 OSBPL8 CEP350 ZNF451 CREB1 APPL1 ERCC6L2 SETX
BCLAF1 MORC3 PIKFYVE PIBF1 PTAR1 KIF5B MKLN1 CEP192 ICE1 ZMYM4 DNAJB14 USP24 TMF1 ZFX INO80D TOPORS USP34 ZMYM1 VCPIP1 ZNF654 ZNF148 ERBIN SMARCAD1 CCSER2 RO60
MATR3 ZNF189 TGS1 ATR CLOCK AHCTF1 BIRC6 TASOR KLF12 BLTP1 RB1CC1 MARCHF7 WAPL AGFG1 PPP4R2 ZNF460 USP25 CSNK1G3 SMARCA5 ZNF184 PBRM1 APC EML4 CUL5 SP3
OTUD4 LRP6 RAP2A WASHC4 ATF7IP SOS2 PRPF40A CASP8AP2 VPS13C ZBTB24 ZFR NIPBL BACH1 RESF1 MGA DDX3X SMAD5 RICTOR RBM15 TANK PPP1CB SMC6 FNIP1 DIS3 SLK
ARL5A DOP1A CEPT1 TRIP12 G3BP1 VPS13A ATP11B RNF19A RAPGEF2 BLTP3B FRYL ZNF260 PIK3C2A GPBP1 CEP57 ROCK1 TUT7 RBM27 ZBTB1 BRWD3 ZNF292 PTPN4 KLHL15 RNF169 ZNF518A
NPAT ZNF510 PHF20L1 CHD9 ALMS1 NIN AC092881.1 ATF2 ZBED6 RFC1 BTAF1 ZNF507 SRFBP1 XRN1 WDR47 CTDSPL2 LRRC40 AMD1 ZNF484 UTRN ARK2N MIER1 KDM6A SLC5A3 DENND4C
NUP58 SENP6 PDS5A FAM13B HAPSTR1 ARL5B STRN SP4 WRN PHIP N4BP2 TBC1D23 FBXO30 USP9X U2SURP SYNE2 TBL1XR1 ROCK2 AC069063.2 ZNF420 TPR PANK3 USP38 ANKRD13C FBXO28
RC3H2 TAOK1 UHMK1 OBI1 STK17B TAF4B STAG1 QKI CFAP97 UBE3A BBX RGPD8 EXOC8 HIPK3 RP11-737O24.3 BMP2K UHRF2 RIC1 AHR CEBPZ ASH1L RBM12B TRMT11 FBXL3 DYRK1A
DMXL1 IQGAP1 ZBTB44 ZNF33A CNTRL FOXN2 CCNT2 MACF1 ZNF800 ZBTB33 RANBP6 PPP2R3A MTMR6 ATRX FANCM PIAS1 SLC71A1 CHML AFF4 CTTNBP2NL CRYBG3 PCF11 ZNF267 OTULIN UBR2
PHF6 WDFY3 ZBTB41 REV1 HEATR1 CHM ZNF146 EPS15 ZNF281 SMG1P1 SCAF8 AQR FBXL4 MED23 CEP170 AGTPBP1 BDP1 RNMT NUP50 ETNK1 WDR48 KDM5A TRAPPC11 SCAF11 ZNF770
ASCC3 ZNF407 ANKRD17 RFX3 FNDC3A ELK4 ITSN2 NAB1 ZNF24 LY75-CD302 PPIL4 AKAP11 NAA15 CCSAP ATAD2B ZNF845 QSER1 CEP120 MAP4K5 NUP54 SKIC3 DESI2 TENT2 FHIP2A ZNF518B
XPO4 UBE2D3 FEM1B HBS1L CUL3 SF3B1 PIK3CA GCFC2 DDX20 EPC2 MAPK6P3 MTF2 TAS2R64P ARAP2 BRCA2 PAXBP1 UBR1 SACS KPNA4 ETAA1 TBC1D4 NEK7 PGGT1B RALGAPA1 SOCS4
